Organism: Mus musculus
Source: Gene Ontology annotations
Aspect: molecular function
Evidence codes: IBA biological aspect of ancestor; IDA direct assay; IEA electronic annotation; IMP mutant phenotype; IPI physical interaction; ISO sequence orthology; ISS sequence or structural similarity

Genes annotated directly (68):
- Abcd2 (ATP-binding cassette, sub-family D member 2): enables, ISS; ISO; IEA
- Abcg5 (ATP binding cassette subfamily G member 5): enables, IDA PMID:12208867; IEA; ISO
- Abcg8 (ATP binding cassette subfamily G member 8): enables, IDA PMID:12208867; ISO
- Ahr (aryl-hydrocarbon receptor): enables, IPI with UniProtKB:P79832 PMID:11230806; IDA PMID:24001774; IDA PMID:27782878; IDA PMID:28396409; 2 more
- Arnt (aryl hydrocarbon receptor nuclear translocator): enables, IDA PMID:24001774; IDA PMID:26245371; IDA PMID:27782878; IDA PMID:28602820; 2 more
- Arnt2 (aryl hydrocarbon receptor nuclear translocator 2): enables, IDA PMID:27782878; IPI with Sim1 PMID:8927054; IPI with Sim2 PMID:8927054; ISS; 2 more
- Atf2 (activating transcription factor 2): enables, IPI with Jdp2 PMID:11231009
- Atf4 (activating transcription factor 4): enables, IDA PMID:23624402
- Bcl10 (B cell leukemia/lymphoma 10): enables, ISO PMID:10364242
- Bhlhe41 (basic helix-loop-helix family, member e41): enables, IPI with Bmal1 PMID:12397359; IPI with UniProtKB:O14503 PMID:15560782; IEA; ISO
- Bmal1 (basic helix-loop-helix ARNT like 1): enables, IPI with UniProtKB:O14503 PMID:12397359; IPI with Bhlhe41 PMID:12397359; IPI with UniProtKB:O14503 PMID:15193144
- Bmp6 (bone morphogenetic protein 6): enables, IEA; ISO PMID:7811286
- Cav1 (caveolin 1, caveolae protein): enables, IPI with Cav2 PMID:9361015
- Cav2 (caveolin 2): enables, IPI with Cav1 PMID:9361015
- Ddit3 (DNA-damage inducible transcript 3): enables, IPI with UniProtKB:P21272 (occurs in nucleus) PMID:1547942; IDA PMID:23624402; IBA; ISO; 1 more
- Duox1 (dual oxidase 1): enables, IPI with Duoxa1 PMID:32929281
- Epas1 (endothelial PAS domain protein 1): enables, IDA PMID:26245371; IEA; ISO
- Hes6 (hairy and enhancer of split 6): enables, ISO PMID:11076679
- Hif1a (hypoxia inducible factor 1, alpha subunit): enables, IDA PMID:26245371; ISS; IEA; ISO
- Hip1r (huntingtin interacting protein 1 related): enables, IPI with UniProtKB:O00291 PMID:15533940
- Il17a (interleukin 17A): enables, IDA PMID:18025225
- Il17f (interleukin 17F): enables, IDA PMID:18025225
- Jdp2 (Jun dimerization protein 2): enables, IPI with Atf2 PMID:11231009
- Kcnb1 (potassium voltage gated channel, Shab-related subfamily, member 1): enables, ISS; ISO; IEA
- Kcnk1 (potassium channel, subfamily K, member 1): enables, IDA PMID:24496152; IDA PMID:30416196; IEA; ISO
- Kcnk2 (potassium channel, subfamily K, member 2): enables, IDA PMID:24496152
- Kcnk9 (potassium channel, subfamily K, member 9): enables, IDA PMID:30416196; ISO; IEA
- Mapk4 (mitogen-activated protein kinase 4): enables, IPI with Mapk6 PMID:16973613; IEA
- Mapk6 (mitogen-activated protein kinase 6): enables, IPI with Mapk4 PMID:16973613; IEA
- Mef2d (myocyte enhancer factor 2D): enables, IPI with UniProtKB:Q02078 PMID:9858528; IPI with UniProtKB:Q06413 PMID:9858528
- Micu1 (mitochondrial calcium uptake 1): enables, IPI with Micu2 PMID:24560927; IEA; ISO
- Micu2 (mitochondrial calcium uptake 2): enables, IPI with Micu1 PMID:24560927; IEA; ISO
- Micu3 (mitochondrial calcium uptake family, member 3): enables, IPI with Micu1 PMID:38018177; IEA; ISO
- Neurod2 (neurogenic differentiation 2): enables, IDA PMID:18214987
- Npas1 (neuronal PAS domain protein 1): enables, IDA PMID:27782878; IEA
- Npas3 (neuronal PAS domain protein 3): enables, IDA PMID:27782878; IEA
- Npas4 (neuronal PAS domain protein 4): enables, IDA PMID:27782878; IEA; ISO
- Nr4a2 (nuclear receptor subfamily 4, group A, member 2): enables, IDA PMID:10523643
- Pafah1b1 (platelet-activating factor acetylhydrolase, isoform 1b, subunit 1): enables, ISS
- Pafah1b2 (platelet-activating factor acetylhydrolase, isoform 1b, subunit 2): enables, ISS
- Pik3r1 (phosphoinositide-3-kinase regulatory subunit 1): enables, IPI with Pik3r2 PMID:20348926
- Pik3r2 (phosphoinositide-3-kinase regulatory subunit 2): enables, IPI with Pik3r1 PMID:20348926
- Prmt5 (protein arginine N-methyltransferase 5): enables, ISO PMID:18495660
- Sgta (small glutamine-rich tetratricopeptide repeat (TPR)-containing, alpha): enables, ISO PMID:12878599
- Sgtb (small glutamine-rich tetratricopeptide repeat (TPR)-containing, beta): enables, ISO PMID:12878599
- Sim1 (single-minded family bHLH transcription factor 1): enables, IDA PMID:27782878; IPI with Arnt2 PMID:8927054; IEA
- Sim2 (single-minded family bHLH transcription factor 2): enables, IPI with Arnt2 PMID:8927054; IEA
- Slc51a (solute carrier family 51, alpha subunit): enables, IDA PMID:17650074
- Slc51b (solute carrier family 51, beta subunit): enables, IDA PMID:17650074; IEA
- Sohlh1 (spermatogenesis and oogenesis specific basic helix-loop-helix 1): enables, IDA PMID:22056784
- Sohlh2 (spermatogenesis and oogenesis specific basic helix-loop-helix 2): enables, IDA PMID:22056784
- Syt10 (synaptotagmin X): enables, IPI with Syt6 PMID:10531344
- Syt3 (synaptotagmin III): enables, IPI with Syt6 PMID:20002670
- Syt5 (synaptotagmin V): enables, IPI with Syt6 PMID:10531344
- Syt6 (synaptotagmin VI): enables, IPI with Syt10 PMID:10531344; IPI with Syt5 PMID:10531344
- Tcf12 (transcription factor 12): enables, IDA PMID:18214987; IEA
- Tcf3 (transcription factor 3): enables, IDA PMID:18214987; IEA; ISO
- Tcf4 (transcription factor 4): enables, IDA PMID:18214987; IEA
- Tenm1 (teneurin transmembrane protein 1): enables, IDA PMID:12000766
- Tenm2 (teneurin transmembrane protein 2): enables, IDA PMID:12000766
- Tenm3 (teneurin transmembrane protein 3): enables, IDA PMID:12000766; IDA PMID:29414938
- Tfe3 (transcription factor E3): enables, IPI with Tfeb PMID:16936731
- Tfeb (transcription factor EB): enables, IPI with Tfe3 PMID:16936731
- Ticam2 (TIR domain containing adaptor molecule 2): enables, ISO PMID:12721283
- Tpm2 (tropomyosin 2, beta): enables, ISS; ISO; IEA
- Trmt112 (tRNA methyltransferase 11-2): enables, IEA; ISS; ISO
- Tuba1a (tubulin, alpha 1A): enables, IMP PMID:17218254; IMP PMID:20603323
- Zfp318 (zinc finger protein 318): enables, IPI with Zfp318 PMID:16446156

Genes annotated directly: enables, ISO; IEA (16):
Add3 Cebpa Syt4 Atp1a2 Cebpb Syt1 Atp1b1 P2ry1 Gucy2f Kcnk3 Gclm Gucy2e Adora1 Gabbr1 Hexa Lsm5

Genes annotated directly: enables, IEA; ISO (76):
Abcg1, Abcg4, Add2, Adra2c, Adrb1, Aoc3, Atf3, Atf6, Bak1, Bax, Bcl2, Bdkrb2, Bhlhe40, Cyba, Cybb, Dgkd, Erbb2, Erbb3, Ext1, Ext2, Fbxo7, Fzd4, Fzd9, Gabbr2, Gadd45a,
Gca, Gpha2, Gphb5, Gtf2a1, Gtf2a2, Hip1, Hlf, Il12a, Il12b, Irak2, Irak3, Katnb1, Mcl1, Mef2a, Mlxipl, Nae1, Neurod1, Pdcd6, Pdgfa, Pef1, Pglyrp3, Phb1, Phb2, Psmf1, Ran,
Rcc1, Rragd, Sae1, Sdcbp, Slc3a1, Slc3a2, Slc7a8, Slc7a9, Smc1a, Smc3, Snx2, Sri, Supt4a, Supt5, Taf7, Tfap2b, Tlr4, Tlr6, Top2a, Trp53, Uba2, Usf1, Usf2, Vapa, Ywhae,
Ywhah

Genes annotated directly: enables, IEA (82):
H2ac21, Taf12, H2bc27, H2al1a, H2az2, Taf6, Cenpw, Taf3, Macroh2a2, H2ab2, Supt7l, H2ap, H2ac10, H2al1n, H2bl1, H2bc18, H2bc22, Dr1, H2ac1, H2ac11, H2ac12, H2bc26, H3c13, H2ac7, H2ac15,
Sos2, H3c1, Pole4, Abtb3, H2al1b, H3f4, H2ax, H2ab1, H2al1e, Taf9b, H2bc9, Cenps, H2al1m, Nfyb, Sos1, H2al1j, H2ab3, Cenpa, H2al1k, H2ac13, H2al2a, Drap1, H2ac24, Supt3, H2ac22,
H2al3, H4c1, H2bc14, H3f3c, H2ac23, Pole3, H2ac8, Taf4, H2bc12, Taf6l, Macroh2a1, Taf4b, H2aj, H2ac6, Abtb2, H2ac25, H2bc1, Nfyc, H2az1, Taf8, H2bc3, Chrac1, H2bc21, H2bw2, H2al1o,
Jam3, H2ac4, H2ac20, Taf13, Taf11, Cenpt, Taf9

Genes annotated directly: enables, ISO (56):
- 1700009N14Rik (RIKEN cDNA 1700009N14 gene)
- Abcd1 (ATP-binding cassette, sub-family D member 1)
- Add1 (adducin 1)
- Adra2a (adrenergic receptor, alpha 2a)
- Agtr1a (angiotensin II receptor, type 1a)
- Agtr1b (angiotensin II receptor, type 1b)
- App (amyloid beta precursor protein)
- Atp1a1 (ATPase, Na+/K+ transporting, alpha 1 polypeptide)
- Atp1b2 (ATPase, Na+/K+ transporting, beta 2 polypeptide)
- Aurka (aurora kinase A)
- Bcl11a (BCL11 transcription factor A)
- Birc5 (baculoviral IAP repeat-containing 5)
- Cd247 (CD247 antigen)
- Ceacam2 (CEA cell adhesion molecule 2)
- Creb3l3 (cAMP responsive element binding protein 3-like 3)
- Fcer1g (Fc receptor, IgE, high affinity I, gamma polypeptide)
- Fzd1 (frizzled class receptor 1)
- Fzd2 (frizzled class receptor 2)
- Hmgb1 (high mobility group box 1)
- Hnf1a (HNF1 homeobox A)
- Irak1 (interleukin-1 receptor-associated kinase 1)
- Katna1 (katanin p60 (ATPase-containing) subunit A1)
- Kcnk12 (potassium channel, subfamily K, member 12)
- Kcnk16 (potassium channel, subfamily K, member 16)
- Kcnk5 (potassium channel, subfamily K, member 5)
- Lsm6 (LSM6 homolog, U6 small nuclear RNA and mRNA degradation associated)
- Lsm7 (LSM7 homolog, U6 small nuclear RNA and mRNA degradation associated)
- Mef2c (myocyte enhancer factor 2C)
- Mlx (MAX-like protein X)
- Nfe2l1 (nuclear factor, erythroid derived 2,-like 1)
- Nolc1 (nucleolar and coiled-body phosphoprotein 1)
- Nr4a1 (nuclear receptor subfamily 4, group A, member 1)
- Pdgfb (platelet derived growth factor subunit B)
- Pglyrp4 (peptidoglycan recognition protein 4)
- Pml (promyelocytic leukemia)
- Ppp2r1a (protein phosphatase 2, regulatory subunit A, alpha)
- Qtrt1 (queuine tRNA-ribosyltransferase catalytic subunit 1)
- Ralgapa1 (Ral GTPase activating protein, alpha subunit 1)
- Rasl2-9 (RAS-like, family 2, locus 9)
- Ropn1 (ropporin, rhophilin associated protein 1)
- Runx1 (runt related transcription factor 1)
- Snx1 (sorting nexin 1)
- Supt4b (SPT4B, DSIF elongation factor subunit)
- Taf1 (TATA-box binding protein associated factor 1)
- Tcof1 (treacle ribosome biogenesis factor 1)
- Uba3 (ubiquitin-like modifier activating enzyme 3)
- Ugt1a1 (UDP glucuronosyltransferase 1 family, polypeptide A1)
- Ugt1a2 (UDP glucuronosyltransferase 1 family, polypeptide A2)
- Ugt1a5 (UDP glucuronosyltransferase 1 family, polypeptide A5)
- Ugt1a6a (UDP glucuronosyltransferase 1 family, polypeptide A6A)
- Ugt1a6b (UDP glucuronosyltransferase 1 family, polypeptide A6B)
- Ugt1a7c (UDP glucuronosyltransferase 1 family, polypeptide A7C)
- Ugt1a8 (UDP glucuronosyltransferase 1 family, polypeptide A8)
- Ugt1a9 (UDP glucuronosyltransferase 1 family, polypeptide A9)
- Vapb (vesicle-associated membrane protein, associated protein B and C)
- Zfp397 (zinc finger protein 397)

Genes annotated directly: enables, ISS; IEA; ISO (27):
- Dbp (D site albumin promoter binding protein)
- Fxr1 (FMR1 autosomal homolog 1)
- Sdcbp2 (syndecan binding protein (syntenin) 2)
- Zhx1 (zinc fingers and homeoboxes 1)
- Miga2 (mitoguardin 2)
- Itgb1 (integrin beta 1 (fibronectin receptor beta))
- Zhx3 (zinc fingers and homeoboxes 3)
- Rragc (Ras-related GTP binding C)
- Ppp2ca (protein phosphatase 2 (formerly 2A), catalytic subunit, alpha isoform)
- Ikzf3 (IKAROS family zinc finger 3)
- Apoa2 (apolipoprotein A-II)
- P4hb (prolyl 4-hydroxylase, beta polypeptide)
- Zhx2 (zinc fingers and homeoboxes 2)
- Zbtb1 (zinc finger and BTB domain containing 1)
- Bhlha9 (basic helix-loop-helix family, member a9)
- Hsf1 (heat shock factor 1)
- Krt1 (keratin 1)
- Itga3 (integrin alpha 3)
- Pafah1b3 (platelet-activating factor acetylhydrolase, isoform 1b, subunit 3)
- Qtrt2 (queuine tRNA-ribosyltransferase accessory subunit 2)
- Mttp (microsomal triglyceride transfer protein)
- Adra1a (adrenergic receptor, alpha 1a)
- Kcnk13 (potassium channel, subfamily K, member 13)
- Krt25 (keratin 25)
- Ikbkg (inhibitor of kappaB kinase gamma)
- Rraga (Ras-related GTP binding A)
- Bard1 (BRCA1 associated RING domain 1)

Genes annotated directly: enables, ISS; ISO (19):
- Kcnb2 (potassium voltage gated channel, Shab-related subfamily, member 2)
- Fmr1 (fragile X messenger ribonucleoprotein 1)
- Sephs1 (selenophosphate synthetase 1)
- Ralgapb (Ral GTPase activating protein, beta subunit (non-catalytic))
- Miga1 (mitoguardin 1)
- Bud23 (BUD23, rRNA methyltransferase and ribosome maturation factor)
- Krt10 (keratin 10)
- Tpm4 (tropomyosin 4)
- Tpm1 (tropomyosin 1, alpha)
- Ralgapa2 (Ral GTPase activating protein, alpha subunit 2 (catalytic))
- Fxr2 (FMR1 autosomal homolog 2)
- Ikbkb (inhibitor of kappaB kinase beta)
- Adra1b (adrenergic receptor, alpha 1b)
- Bok (BCL2-related ovarian killer)
- Mettl3 (methyltransferase 3, N6-adenosine-methyltransferase complex catalytic subunit)
- Chuk (conserved helix-loop-helix ubiquitous kinase)
- Xbp1 (X-box binding protein 1)
- Adcy8 (adenylate cyclase 8)
- Tubb2b (tubulin, beta 2B class IIB)

Shown not to apply (1):
- Syt6 : enables, IPI with Syt3 PMID:10531344; IPI with Syt10 PMID:10531344; IPI with Syt5 PMID:10531344

GO term: protein heterodimerization activity
Binding to a nonidentical protein to form a heterodimer.
Identifier: GO:0046982
Parent terms: is a protein dimerization activity
